Organism: Candida albicans SC5314
Source: Gene Ontology annotations
Aspect: molecular function
Evidence codes: IEA electronic annotation

Genes annotated directly (3):
- BET2 (Rab geranylgeranyltransferase): enables, IEA
- RAM1 (protein farnesyltransferase): enables, IEA
- BET4 (Rab geranylgeranyltransferase): enables, IEA

Further genes annotated to more specific terms (2):
- CDC43 (protein geranylgeranyltransferase type I subunit)
- RAM2 (bifunctional protein farnesyltransferase/protein geranylgeranyltransferase)

GO term: protein prenyltransferase activity
Catalysis of the covalent addition of an isoprenoid group such as a farnesyl or geranylgeranyl group via thioether linkages to a cysteine residue in a protein.
Identifier: GO:0008318
Parent terms: is a prenyltransferase activity; is a catalytic activity, acting on a protein
Child terms with annotated genes: protein farnesyltransferase activity (2); protein geranylgeranyltransferase activity (4)
